microRNA set: TRIM45
Species: Homo sapiens
Database: miEAA, miRTarBase mature

microRNAs (39):
- hsa-miR-4684-5p
- hsa-miR-377-5p
- hsa-miR-548d-3p
- hsa-miR-548j-3p
- hsa-miR-548h-3p
- hsa-miR-650
- hsa-miR-1910-3p
- hsa-miR-340-3p
- hsa-miR-6849-3p
- hsa-miR-769-5p
- hsa-miR-6511a-5p
- hsa-miR-548aq-3p
- hsa-miR-4537
- hsa-miR-548s
- hsa-miR-3190-5p
- hsa-miR-3612
- hsa-miR-6827-3p
- hsa-miR-4786-5p
- hsa-miR-548x-3p
- hsa-miR-5694
- hsa-miR-548ae-3p
- hsa-miR-6499-3p
- hsa-miR-6771-3p
- hsa-miR-548aj-3p
- hsa-miR-6516-5p
- hsa-miR-6086
- hsa-miR-4257
- hsa-miR-455-3p
- hsa-miR-1827
- hsa-miR-4252
- hsa-miR-548bb-3p
- hsa-miR-3926
- hsa-miR-3672
- hsa-miR-548ah-3p
- hsa-miR-2467-3p
- hsa-miR-548z
- hsa-miR-548ac
- hsa-miR-6864-3p
- hsa-miR-548am-3p
